# Dry Skin

Organism: Homo sapiens
Source: Harmonizome dataset DisGeNET Gene-Phenotype Associations
Set type: phenotype
Association: gene-phenotype associations curated from genetic association studies
Measurement: genetic association by data aggregation from genome-wide association and other genetic association studies

Skin characterized by the lack of natural or normal moisture. (Human Phenotype Ontology, HP_0000958)

Genes (155):
ABCA1 ABCA12 ACD ADA ADAR ALDH3A2 ALG11 ALOX12B ALOXE3 AQP3 ARNT2 ATP7A BAP1 BRAF CASR CD28 CDK4 CDKN2A CDKN2B CHD7 CLDN1 CLDN10 COL6A1 CST6 CTLA4
CYP4F22 DCLRE1C DDB2 DDOST DIPK1A DOLK EDA EDAR EDARADD EGFR ELOVL1 ELOVL4 ERCC2 ERCC3 ERCC4 ERCC5 ERCC6 ERCC8 FGFR1 FLG FUCA1 GINS1 GJA1 GJB3 GJB4
GLI3 GNA11 GNAQ GPNMB GSN GTF2E2 GTF2H5 HESX1 IFIH1 IFT43 IKBKG IL2RG IL7R INSR KANSL1 KCNMA1 KDSR KIF11 KIF15 KRAS KYNU LIG4 LIPN MAP2K1 MAP2K2
MBTPS2 MC1R MECP2 MGMT MITF MPDU1 MPLKIP MYSM1 NAGA NIPAL4 NLRP1 NOD2 NOTCH2 NSUN2 OFD1 OSMR OTX2 OVOL1 PAH PAX8 PCNT PEPD PEX11B PEX7 PHYH
PKP1 POLH POT1 PPP1R13L PPP2R3C PRKD1 PROKR2 PSEN1 PSEN2 RAF1 RAG1 RAG2 RIPK4 RNASEH2A RNASEH2B RNASEH2C RNF113A RNF168 RPL5 SAMHD1 SDR9C7 SKIC2 SKIC3 SLC39A4 SLC5A5
SMARCAD1 SMNDC1 SOX2 SOX3 SPINK5 STAT3 STS SULT2B1 TERF2IP TERT TGM1 THRA TINF2 TNF TNFRSF1B TP63 TREX1 TRH TRIP4 TRPM1 TRPM8 TRPV3 TRPV4 TSHR TWIST2
UBE2A UVSSA WNT10A XPA XPC

Link: https://www.disgenet.org/browser/0/1/0/C0151908
